uracil DNA N-glycosylase activity
Drosophila melanogaster, Gene Ontology annotations

Catalysis of the cleavage of the N-C1' glycosidic bond between the damaged DNA base and the deoxyribose sugar, releasing a free base and leaving an apyrimidinic (AP) site. Enzymes with this activity recognize and remove uracil bases in DNA that result from the deamination of cytosine or the misincorporation of dUTP opposite an adenine.

Identifier: GO:0004844
Synonyms: uracil-DNA glycosylase activity
Parent terms: is a deaminated base DNA N-glycosylase activity
Child terms with annotated genes: single-strand selective uracil DNA N-glycosylase activity (1); G/U mismatch-specific uracil-DNA glycosylase activity (1)
Aspect: molecular function
Evidence codes: IBA biological aspect of ancestor; IDA direct assay; IEA electronic annotation; ISS sequence or structural similarity

Genes annotated directly (2):
- Tdg (Thymine DNA glycosylase): enables, IBA
- Smug (Single-strand-selective monofunctional uracil-DNA glycosylase): enables, IEA; ISS

Shown not to apply (1):
- Ude (Uracil-DNA degrading factor): enables, IDA PMID:17306761
